# nucleolus

Organism: Homo sapiens
Source: COMPARTMENTS (Jensen lab), experiments channel; confidence from 1 to 5
Aspect: cellular component

A small, dense body one or more of which are present in the nucleus of eukaryotic cells. It is rich in RNA and protein, is not bounded by a limiting membrane, and is not seen during mitosis. Its prime function is the transcription of the nucleolar DNA into 45S ribosomal-precursor RNA, the processing of this RNA into 5.8S, 18S, and 28S components of ribosomal RNA, and the association of these components with 5S RNA and proteins synthesized outside the nucleolus. This association results in the formation of ribonucleoprotein precursors; these pass into the cytoplasm and mature into the 40S and 60S subunits of the ribosome.

Genes annotated directly (2):
- RRP1 (ribosomal RNA processing 1): confidence 5, HPA
- RRP1B (ribosomal RNA processing 1B): confidence 5, HPA

Genes annotated directly: confidence 2, HPA (873):
GAD1, UBE2T, MAK16, C19orf25, SPRY3, SYNJ2, SLC10A7, ORC4, PBDC1, GFPT1, ANKRD1, PITPNM3, TIFA, PLPP4, KIF1B, C10orf95, NKIRAS2, NPR1, MLH1, CCDC61, SEPHS2, NSMAF, PSPC1, PLTP, PPIB,
DDX27, PJA1, DEAF1, H1-2, ATOSB, CDCA8, RPP25L, ZNF397, FLOT2, DTWD1, ETV4, ENOPH1, POLR1G, PNO1, LRRC7, SLC6A15, DNAJC28, KMT5A, PRSS12, AS3MT, STAC3, BRF2, UTP18, BCAM, RPS6KA6,
FOXM1, DDA1, LAMB3, MCEE, TTK, TMEM37, EP400, ZSWIM1, TMEM143, MRPL17, GSTM3, INO80C, PEX14, TRIB3, CDCA7L, RPL26, CCDC24, EXOSC5, CCM2, DMAC2, DCTN6, ATP6AP2, PAIP2B, SEPTIN5, ZNF142,
PUM3, SCML2, FAM3A, FRAS1, TSR2, ZNF207, PHACTR2, RPP38, RPUSD3, NOAZFP, CCDC12, ETV6, PPP1R7, SH3PXD2B, C2CD4B, DCUN1D5, SEPTIN7, ATP13A3, FAM193B, CLDND1, SIGIRR, B3GNT5, HGD, SIRT7, PXMP4,
TEX264, SGMS1, JADE3, FMR1NB, TLCD2, CCDC127, MRPL23, NACC2, GSKIP, FAM111A, THSD4, ATP9A, IDH3G, APBA2, GRAMD1B, PGC, RRP7A, INO80E, TOX4, MRPL3, MAGED2, MEOX1, EMC2, ALAS1, URB1,
FANCA, KIF18B, ZNF687, CCDC110, DNAJC21, TFAP2C, RAB29, PPFIA4, MED12, ZNF277, FEZ2, PHAX, PCGF5, KLK10, A2M, POLR1E, DEPDC1, HES6, DCXR, MYBL1, GPR157, INTS4, MACIR, FBXW10B, RNF157,
FAM161A, TMEM35B, HSPA12B, RPL7A, SELENBP1, SRP72, GYG2, CRYL1, ZNF239, DTD1-2, FAM204A, ANKEF1, ZNF678, MAP2, DGAT1, NBAS, TSG101, USP44, TRAF6, MOB2, RPF2, ZC3H14, CDHR3, ANKS6, ATXN7L2,
C11orf68, RPAIN, PDRG1, TTC27, DDX52, ATP6V1F, PPID, NAXD, COQ5, SLC38A10, ACTL9, SIRT2, TSPYL6, PHF2, CCDC82, THBS3, NCOA4, CSTB, ARFIP2, TPCN2, TBC1D9B, SENP3, STARD7, ANKRD40, EIF2S2,
CCBE1, HELZ, BPGM, FIRRM, TREX1, USP28, ANAPC11, SNAPIN, SPTY2D1, ZBTB43, SIMC1, FSTL5, STON2, MPND, CRACR2A, APEX2, NEK1, SPATA32, ODF2L, COIL, TBCA, GEMIN2, TSPYL1, NFATC3, SMARCA4,
SNX5, APTX, RPL9, ZNF415, NOP53, SS18L2, SHC1, C5orf24, ATF3, WASL, HMGB3, TAF13, ZNF77, DHRS3, CCT5, FOXJ2, RMP64, RSRC2, MAOB, SPC24, TRIM69, SMG6, MAF1, IPMK, LRRC40,
RPL18A, PAPSS1, TERB2, LSM14B, MXI1, RRP12, PSMD10, IL37, DHX9, TRMT5, RBM34, ACTL6B, VGLL4, HDDC2, NOP56, SAMD15, ZFAND2B, ADAR, STEEP1, RPL13, RPP30, NSRP1, KLHDC4, ZNF692, LURAP1L,
ZNF320, NBEAL1, NUFIP1, HINT2, LARP4, NFIC, NCF2, ABHD14B, NPM3, VGLL3, MUS81, MED16, FBXO11, MTCL2, LRRC71, CYB5D1, AHDC1, TUT4, PWP1, ATOSA, WDR55, CC2D1A, ZNF428, ZNF668, DUS3L,
CASP6, KNOP1, CCNB2, PUS7L, SNX30, SMIM8, IK, XPO6, DPYSL2, ZFHX4, RBM28, ING1, IQGAP3, YBX2, BCAR1, TACC2, FADS3, ATP2B1, PITX1, DNAJC14, RIOX2, TNFAIP1, EFCAB7, LIAT1, SETMAR,
CCDC34, NTMT2, ADM, USP37, H1-10, TRA2A, SDAD1, MAP1S, SRPK2, ATP2C1, FAM131A, SNX16, TXN2, CERCAM, DDX49, PPP2R3A, ATP6V1G1, PTPN11, KANSL2, XRN2, OSGIN2, SLC7A5, TRIM41, OSR1, NOC4L,
TRMT6, PRDM1, P2RX6, DAB2, PON3, REXO4, SPATS2L, FIGNL1, TLE1, PCSK7, EEF1B2, CAMK4, PHF12, CDV3, CIB2, MXRA8, UBE2R2, C1D, BTNL8, TRIM52, PCDHB5, CYP20A1, PELO, NRIP1, RCOR3,
CAMLG, EZR, MRPS9, DDX31, WDR36, MRM2, TMEM140, NAA10, RPL4, ZNF652, RBBP5, RNF111, BUD23, ZZZ3, NOP2, TAF4B, LZTS1, RESF1, RSL1D1, TOP1, UTP3, TRO, ZSCAN1, RETSAT, PPDPF,
KBTBD2, SURF6, CTSV, SNX15, MAP3K9, UTP23, HEATR1, TCERG1, IPO4, UBLCP1, RBBP8NL, IFI27L2, STX17, RABGAP1L, DNTTIP2, IRS1, ZBTB16, NOL11, CFAP95, PRSS23, BMPR1B, RPL7L1, YAP1, PHF6, RPL8,
PHLDA2, OLFM1, LYAR, ABCF2, SYTL3, TFPT, CA13, C8orf48, RNF125, MYC, NOVA1, CAPS2, SPATA2, ZNF106, DENND1C, NKRF, TMEM79, TEX35, NUB1, REG1A, METTL5, NSA2, KDM4A, SMARCA5, TBX18,
LRWD1, CCDC148, CCDC171, MMP9, PRRC2C, TULP3, PARN, HEATR3, TMA7, PPCS, NIN, ENSA, RNF115, FOXA1, NOL10, RPS19BP1, KALRN, ZNF519, CDC42EP3, BCL2L1, GTF2B, POLR1A, GATA3, SMARCB1, NFKBIE,
TMEM242, PFKL, CEP85, NLK, CENPH, ARID5A, NVL, DLG3, RPS6KA3, MED12L, CCDC86, CTSB, PRDM10, AKAP11, GPATCH4, RPL18, MTDH, WDR33, DFFB, CTTNBP2NL, INPP5J, ERICH1, SERGEF, NRG2, CD2AP,
EXOSC9, MPHOSPH8, THUMPD3, AXIN1, ADORA1, MS4A8, OSCP1, METTL25B, BRIX1, MT-ATP8, KDM2A, NOC2L, TBC1D13, EML3, COX10, ZNF146, ZNF275, ZNF593, URB2, ABCC8, RREB1, CPN1, COG7, MRPL40, KIF2B,
AGAP2, RPL5, SNRPA, PDCD11, SUPT20H, HMGXB3, UTP15, LHFPL6, WDFY3, RBMX2, FEN1, TXNRD1, SNX7, WDR18, GON7, TCHHL1, CCDC88C, MRTO4, PBXIP1, RAE1, NUAK1, BTN3A3, ZEB2, ATPAF1, CLASP2,
RPL21, AKR1A1, FAM174C, NCAPD2, CD2, KXD1, PPM1E, SETD7, SH3TC1, INCENP, DKC1, LSM7, DCLRE1A, IFI16, BARD1, ANGPT4, PAGE1, RNASEH1, DIAPH2, TCEA1, KIAA2012, PSAP, RRP8, MON2, TIGD1,
SEPTIN2, DTX3, SUZ12, KRR1, POLR2G, BARX2, CCDC149, GET3, RAB8A, ARHGAP11A, BEND7, PGRMC1, NPPB, ERMP1, ZMYM4, HEXD, SRP54, LDOC1, NOL6, FHIT, HDHD3, SLC35F4, RPL10A, SCAND3, DDX23,
AKAP4, ALYREF, PPP1R14A, DYNC1I2, RRN3, TSPOAP1, AFF4, WDCP, ZNF276, CCDC59, ARFGAP2, APOL6, LBX2, LPIN1, ATXN1L, MLLT1, ESRRA, DCAF1, ZNF837, CHLSN, CERS5, ZNF577, SMO, ZCCHC10, NCKAP5,
LEO1, NDRG4, PNPLA3, OSER1, BNIP2, CMSS1, CKAP5, KCNN4, BIRC2, TMOD2, ACTN4, PTDSS2, CRBN, ACADVL, SDR9C7, ECHDC3, BORA, GRWD1, TNFRSF21, TRMT1L, ZNF787, CRAMP1, RIOK1, BCL9L, NMD3,
IQSEC1, RBL2, NUDT8, LARS2, SOCS7, PTMS, NSUN5, NGDN, LRP5, IDI1, ZDHHC7, DDX47, HS1BP3, SELENOF, PELP1, DEPDC7, VRK1, MICALL2, MAPKBP1, TERF1, COA4, DMXL1, GNL3L, GTF3C1, KREMEN2,
KCNC4, BRWD1, GCKR, PWP2, FAM32A, RRP15, CRIP2, TRAF4, RPS11, KRCC1, ACTN1, GARIN5A, QTGAL, TNNI1, MCM10, TTLL1, HOMEZ, SUB1, EXOSC10, THYN1, PPM1B, MBIP, PHAF1, TMEM131L, EVC,
NPM2, USO1, SNRPB2, NUP188, GAR1, PRMT7, CCDC106, NXF1, USP35, STX16, MRPL53, PLK4, WDR74, LRP12, MDN1, FBXW11, DDX24, TSEN15, OGDHL, GRAMD2A, TANK, ZBED5, CRELD1, VPS25, BMAL1,
NFIB, RPN1, FBXO32, TTF1, FAM13A, FNDC9, ILF3, MIS18BP1, FAAH2, VILL, TRDMT1, RPS3A, REG1B, KANSL3, CHD3, RDM1, RRS1, UBXN6, WDR3, SCG2, HJURP, ZNF75A, ERGIC2, NOL7, CAGE1,
ZNF76, MSL3, EWSR1, ANKRD49, SFR1, ACVR1, TMEM187, MYL5, ATAD1, MARCKS, ACTL7A, SLC67A2, BCLAF1, GLCCI1, ING3, PFDN2, IP6K1, CASTOR1, SMDT1, GCLC, SLC35F3, GTPBP4, E2F1, DCAF10, CHD2,
ATXN2, NDE1, DCTN3, METTL1, TPGS2, DDAH1, FKBP14, TPPP3, AMDHD2, CSRNP3, SMPDL3A, PFKFB4, CDKN2A, MRPL4, ABHD10, PNKP, GOLGA3, TMX1, SDE2, RIMKLA, HIRIP3, FSAF1, SGF29, RPL19, LEUTX,
HMGN2, MCOLN3, SUCO, ZNF669, ACAP2, SNAPC5, ADPRHL1, TIAM2, ZNF16, DDX55, ZNF280C, TXN, EN1, TOP2A, NUSAP1, CRIPT, DDX10, VAX1, ZC3H15, EHBP1L1, KBTBD7, RPL26L1, WDR12, ARMC9, PIGO,
NOP14, EIF2B5, ADIPOR1, RBM19, IMP3, CCDC136, ZNF71, VWA5A, BEGAIN, EDN1, ZCCHC7, LRRC47, PHF3, FGF5, GPX7, VPS50, CFAP36, UBE2M, RPL34, LRCH2, SOS1, TBC1D20, RNMT, BMAL2, RHOF,
GPBP1, C12orf43, CSKMT, ABHD3, CAB39, MYO10, ABTB1, LARP4B, BTBD10, RPAP2, VEPH1, N4BP1, ADIPOR2, CCDC38, DDX18, DIMT1, ARPP21, LRRC41, DDX28, ACTA2, MAP2K5, SUPT16H, FKBP15

Genes annotated directly: confidence 1, HPA (381):
LY6K CTU2 ZBTB37 CMPK1 PHTF1 TECPR2 TLR5 VSIG4 PELI3 ALG14 CDKN1B RUSF1 AFG2B SCML1 FAR2 YEATS4 CBS CDK5RAP3 ARL2 CACHD1 TAOK2 MKRN2 ZBTB33 C9orf85 EIF3A
TMEM154 PYCARD SENP5 TRIM3 ACAT2 FAM131C LRCH1 ARL14EP RBBP9 MED21 HEATR5B RABAC1 ACSL5 ICE2 SPG11 MORN1 CYTH1 GZF1 RPS23 SLAIN2 IER5 NIBAN2 SERPINB1 OSBP ATE1
TSLIG3C TGDS DNAJA2 ZXDC HMGN5 NARF RSPH4A POPDC3 SPNS1 KLHL35 CCDC175 LTBP1 VMA22 NOP9 PDGFRL RIN2 RHBDL1 GSTO2 OPTN THAP12 PSMD1 SLC30A5 OLIG2 RAPGEFL1 PPFIA3
CYB5R1 EED SPOCD1 ZSCAN25 NAP1L3 LRP1 SCNM1 TLK2 C2CD2L ZCCHC2 EEFSEC CUTC REXO2 FAU PLK1 SP110 ATG10 RNFT1 PRRX1 EIF3L CIPC TRIM72 MEIOB SCAF11 MEAK7
KIF3B RLF CMAS ZNF354A RBBP8 SSB XKR4 DDX41 PRMT5 OTULINL PIMREG CENPBD1P FRMD8 RGS12 ZFHX3 RASSF4 RPS26 AEN COL5A2 GPRC5B PLD3 SIPA1 ANOS1 ALDOC PFDN1
KIF9 CDK12 DENND5B DRGX ACACA SRP14 ORC1 PDLIM5 ZIC4 RBM20 SMC6 HIF1A GREB1L SNAP25 TRAPPC11 CSNK1D DTL SIRT6 SLC7A10 IRAK4 HMGA1 CALHM6 RABL6 PTPN18 NUDT16
ATF7IP2 CHMP6 AKTIP EEF1D VWA5B2 HINT3 S100A2 DMP1 KCTD6 E2F5 MED8 EFCAB13 UTP11 CCNL2 PRSS8 LIN28B GRB2 RRP36 PDZD8 CATSPERQ ZNF331 SMIM20 ABCC4 TEKT2 ZNF140
MAFB CHCHD1 PCNX4 STARD13 PDCD7 ZCCHC9 UBFD1 ZNF181 RNF8 VWA3B FKBP5 RNF213 SUMO1 NEDD1 KCTD17 TRIM68 SPATA17 ESF1 PAFAH1B2 ZNF750 FRMD4B ABI3BP MMP24 TUB HMCN1
SLFN13 TTC28 AMPD3 POLR1B RBM18 ADAT1 SLIT2 MYBBP1A TMEM183A ATP8B2 ZNF622 CPNE3 EDF1 NDEL1 SLC6A17 SNAPC3 C2orf68 THAP6 LRP4 MRPS31 UBR3 EEIG2 PARP2 ACOX1 ABCF3
BEND4 ELL3 MIF4GD YIPF6 ZBTB5 SELENOH NT5C3B VCF1 CALML5 R3HDM2 DYRK1A MRI1 DNAH5 MED27 PPIL3 SPIN4 DACH1 PODXL ACTN2 RMC1 AK9 NUAK2 AGPAT4 C1orf50 ANKZF1
UBXN11 DCAF13 AGPS CPT2 KDM7A BRF1 LSM3 OTUD7A KYAT3 SAPCD2 SPDEF PSTK SRSF9 MTBP C1orf159 PIGR KIAA1586 TM4SF18 TMEM42 TIMELESS SAP30L DNTTIP1 SKP2 BHLHE40 TMEM120B
RYK LIG1 DIAPH3 RTF2 DENND2C TIMM13 ZNF445 SBNO1 SERINC5 MCL1 CYB5D2 DHX57 SRSF5 PDIA5 FANCG GORAB STK26 TXNDC2 RBM3 NELL2 PRKAB1 GSS GLOD4 RAC1 MAD2L1BP
ARID3A DNAL4 GKAP1 STAG2 S100A3 TACSTD2 STN1 P3H1 SLC28A3 CFLAR OSBPL3 HOMER2 EFCAB14 MBD6 IL13RA2 CECR2 DNAJC6 MIX23 RPL13A NUP153 REXO5 FBXO43 DNHD1 PTPN6 ABCB8
CABYR CDC5L RCN2 TBCK PIM1 STK33 LLGL1 RAB6A MALT1 RECQL5 BAZ1B NLE1 ATG4A SPOUT1 DDX51 ELAVL1 TIMCC STAG3 GPR137 SLC19A2 AATF OARD1 SIX1 SANBR XPC
S100A13 SMAD7 LBH STOX1 MPHOSPH6 ZMYND15 ZNF615 HELQ KIF5C RUNX3 RPL3 STAT1 ZNF670 PSMD13 NFS1 MKNK2 NSD1 HAUS7 MTMR4 ZNF404 ABHD11 SLC1A3 DAP3 SMC1A GLI3
GALNT11 TICAM1 DPH6 SREBF2 ANKFN1 LINGO2

Genes annotated directly: confidence 3, HPA (36):
BMS1, BYSL, CCDC137, CFAP97, CPS1, DDX21, DDX50, EXOC4, FTSJ3, GINM1, GNL3, LRRC23, MKI67, MPHOSPH10, NIFK, NOL8, NOM1, NOP16, NOP58, NPM1, NUCLEOLIN, PES1, POLR1F, POLR2F, RAD51,
RSL24D1, SRFBP1, SURF2, TBL3, TCOF1, TMA16, UBTF, USF3, USP36, ZNF507, ZNF800

Genes annotated directly: confidence 4, HPA (5):
- EBNA1BP2 (EBNA1 binding protein 2)
- GNL2 (G protein nucleolar 2)
- KRI1 (KRI1 homolog)
- NOLC1 (nucleolar and coiled-body phosphoprotein 1)
- UTP6 (UTP6 small subunit processome component)

Identifier: GO:0005730
Parent terms: is a intracellular membraneless organelle; part of nuclear lumen
